# ATXN1L

Organism: Homo sapiens
Source: miEAA, miRTarBase mature

microRNAs (80):
- hsa-let-7b-5p
- hsa-let-7f-2-3p
- hsa-miR-101-3p
- hsa-miR-107
- hsa-miR-1178-3p
- hsa-miR-1185-1-3p
- hsa-miR-1185-2-3p
- hsa-miR-1207-5p
- hsa-miR-1271-5p
- hsa-miR-1276
- hsa-miR-135b-3p
- hsa-miR-144-3p
- hsa-miR-155-3p
- hsa-miR-182-5p
- hsa-miR-185-5p
- hsa-miR-1910-3p
- hsa-miR-192-3p
- hsa-miR-2110
- hsa-miR-2467-3p
- hsa-miR-2467-5p
- hsa-miR-2682-5p
- hsa-miR-3150b-3p
- hsa-miR-3190-3p
- hsa-miR-3202
- hsa-miR-34a-5p
- hsa-miR-34b-5p
- hsa-miR-34c-5p
- hsa-miR-3665
- hsa-miR-370-5p
- hsa-miR-4257
- hsa-miR-4271
- hsa-miR-4285
- hsa-miR-4306
- hsa-miR-4312
- hsa-miR-4467
- hsa-miR-4471
- hsa-miR-449a
- hsa-miR-449b-5p
- hsa-miR-449c-5p
- hsa-miR-4644
- hsa-miR-4672
- hsa-miR-4689
- hsa-miR-4706
- hsa-miR-4710
- hsa-miR-4725-3p
- hsa-miR-4736
- hsa-miR-4747-5p
- hsa-miR-4763-3p
- hsa-miR-4784
- hsa-miR-4790-3p
- hsa-miR-4795-5p
- hsa-miR-491-5p
- hsa-miR-501-5p
- hsa-miR-5196-5p
- hsa-miR-543
- hsa-miR-548au-3p
- hsa-miR-548av-5p
- hsa-miR-548k
- hsa-miR-549a-3p
- hsa-miR-629-3p
- hsa-miR-6511a-5p
- hsa-miR-6740-5p
- hsa-miR-6750-5p
- hsa-miR-6768-5p
- hsa-miR-6780b-5p
- hsa-miR-6806-5p
- hsa-miR-6808-5p
- hsa-miR-6822-5p
- hsa-miR-6838-3p
- hsa-miR-6847-5p
- hsa-miR-6858-5p
- hsa-miR-6893-5p
- hsa-miR-7150
- hsa-miR-7151-5p
- hsa-miR-767-3p
- hsa-miR-7855-5p
- hsa-miR-8054
- hsa-miR-8059
- hsa-miR-940
- hsa-miR-96-5p
